ZBTB2 (zinc finger and BTB domain containing 2)
Homo sapiens, ChEA3 tissue library, circulatory

Content: genes co-expressed with the factor in samples of this tissue

Co-expressed genes (300):
SGPP2, MED10, BTG3, ZNF600, NOP58, SERTAD1, MRPL32, MTERF3, TDP2, BATF3, HAUS8, RPP21, CEP164P1, LEKR1, NGDN, MATK, ZFAND2A, BRIX1, CYB5D1, MISFA, NCBP2AS2, TAF4B, CCDC198, DLX2, TRAPPC2B,
PARD6G, ERVK3-1, RPF1, IL18, ATF3, LGALS2, CMC1, HAT1, RP11-848P1.9, ZNF670, PRKCQ, OSER1, RPA3, ARL13B, CALHM1, TRGC2, TENT4A, NOP16, NIP7, MREG, TRGC1, KRT10, PRF1, CCDC28A, HLA-DRB6,
GPR171, LTA, CRIP1, KLF10, TBX21, NFKBID, BRDT, NUFIP1, TIGIT, ITGB7, GLMN, MT1F, CEP72, KBTBD8, PASK, RPS14P8, CYRIB, CXCR3, CRADD, APOC2, PSME2, TM4SF19, CYP27B1, TMEM70, CHMP4C,
HNRNPA1P40, CD69, RABIF, PIGH, SNRPA1, TXLNG, AP000580.1, CRCP, GMPSP1, SCNM1, AKR7L, MTCP1, DNAJC2, SLC31A2, CXCL16, CTC-539A10.7, WBP11, CORO2A, ELOVL7, RP11-569A2.2, DNAJC5B, MCOLN2, FAAP24, CEBPZ, GTF2IRD1P1,
PLAUR, CCRL2, SLF1, GON7, AQP9, AK6, PDCD10, SLC25A33, NAMPTP1, RGS17P1, NAP1L4P1, EOMES, P2RX5, HSPE1P5, RP11-692N5.2, MTCO2P22, QNG1, ARHGAP45, EMG1, SCAF4, BHLHE40, KLF6, CDHR1, IRF5, CDC42SE2,
C2orf76, MRNIP, EID3, GRPEL1, G0S2, IMMP1L, TFR2, UTP3, NIFKP8, ERICH1, HMGB1P3, NANOGNBP3, BUD23, DNAAF2, DNTTIP2, FGR, SLBP, CHMP4A, DNAJB6, UBE2N, EED, RP11-266L9.1, RYBP, APOC1P1, NOTO,
INGX, RP11-183C12.1, PTENP1, FTLP15, RP11-133N21.7, LSM3P3, ETFRF1, UBBP3, RP11-288H12.3, DSCC1, AC016549.1, PIK3R5, EIF5, DUSP2, RP11-730A19.5, PRG2, CH17-472G23.2, ZNF177, CBLN1, NUFIP1P1, CCL20, NOL7, TBX19, DPM1, SH2D1A,
SUPV3L1, CXCL3, HLA-DRB2, MAP1LC3B2, PLEK, TRGV10, C1orf210, RPL32P9, ZNF57, BRD7, UBIAD1, HLA-DRB5, MAP1LC3C, TNFSF8, SPAG1, WTAP, DNAJC8, RIOK1, MPHOSPH6, SYT8, CDKN2D, MFSD2A, SPNS3, POLR1C, TAGAP,
RPS27P27, HCAR3, ISG20, BIRC3, GCH1, TRPM2, DPY30, PTPN6, RPS6P20, LY6G5C, NUBP1, TTC32, CCDC77, ITGAL, ASTE1, ZCCHC10, GINS4, LLPH, RP11-23J18.1, TRIM36, RP11-402J7.2, HLA-DRB8, PRR27, ZNF165, RPL21P41,
NR4A2, YIPF1, ELOCP18, IQCB1, IRF8, ALOX5AP, CYP8B1, RPL7P54, NELL2, EIF1B, HLA-DRB3, CFHR1, ID2, RP1-72A23.3, RP11-30K9.7, B9D2, PTK6, GLA, APOBEC3H, TMEM176B, ITGAE, RP11-848P1.7, CXCL8, RP13-228J13.6, PNO1,
DLK2, SNIP1, UPF3A, CXCR2, TIFA, TOB1, CCL3L3, SULT2B1, DDX18, BOLA2P2, ZNF701, RP11-497K15.1, IL2RB, NDUFB6, LTB, EIF4A3, MORN3, ELOC, TRGV2, C10orf143, LIN7B, RPP38, TMEM238, AP000347.4, TSLIG1,
RBBP8, TMEM52B, CTB-88F18.3, SEC11C, CXCL2, TRAV12-3, IFI30, SIRT1, YEATS4, TRMT6, HCAR2, SPTY2D1, TNF, PMAIP1, TMEM17, POP7, FAAHP1, CGRRF1, CCDC150, FTLP8, TNFRSF18, HLA-DRB1, TRAJ22, MCUR1, CCR7
